Gene list: PMC6759764-mBio.02016-19-st002.xlsx-up Fold 1 5-SYMBOL
Species: Homo sapiens
Database: Enrichr library Rummagene signatures
Study: PMC6759764
Set type: gene sets mined from supplementary tables of open-access papers
Resource: https://rummagene.com/

Labelled up (27):
- IFITM1 (interferon induced transmembrane protein 1)
- CMSS1 (cms1 ribosomal small subunit homolog)
- IL27RA (interleukin 27 receptor subunit alpha)
- F12 (coagulation factor XII)
- APOC1 (apolipoprotein C1)
- PSAT1 (phosphoserine aminotransferase 1)
- TNIP3 (TNFAIP3 interacting protein 3)
- UBE2E1 (ubiquitin conjugating enzyme E2 E1)
- SPIN4 (spindlin family member 4)
- S100A10 (S100 calcium binding protein A10)
- IFITM3 (interferon induced transmembrane protein 3)
- DPYSL3 (dihydropyrimidinase like 3)
- MCUB (mitochondrial calcium uniporter dominant negative subunit beta)
- MT1X (metallothionein 1X)
- KHSRP (KH-type splicing regulatory protein)
- CIDEB (cell death inducing DFFA like effector b)
- MT2A (metallothionein 2A)
- HMGB1 (high mobility group box 1)
- FAM117B (family with sequence similarity 117 member B)
- FASN (fatty acid synthase)
- SLC39A8 (solute carrier family 39 member 8)
- CTXN1 (cortexin 1)
- ANXA1 (annexin A1)
- CALB2 (calbindin 2)
- LSM5 (LSM5 homolog, U6 small nuclear RNA and mRNA degradation associated)
- GAR1 (GAR1 ribonucleoprotein)
- TMEM45A (transmembrane protein 45A)
